microRNA set: response to amphetamine (GO:0001975)
Species: Homo sapiens
Database: miEAA, GO Annotations indirect mature

microRNAs (2):
- hsa-miR-9-5p
- hsa-miR-124-3p
